Gene set: Aspirin and miRNAs
Species: Homo sapiens
Database: Harmonizome dataset WikiPathways Pathways 2024
Link: https://www.wikipathways.org/pathways/WP4707.html
Set type: pathway
Association: protein-pathway associations from curated pathways
Measurement: association by literature curation

Genes (10):
PTGS1 PPARA VEGFA PDK1 MVD PTGS2 ABCC4 WNT1 NOS3 NFKB1
